Organism: Gallus gallus
Source: Gene Ontology annotations
Aspect: biological process
Evidence codes: IEA electronic annotation

Genes annotated directly (1):
- SARM1 (sterile alpha and TIR motif containing 1): involved in, IEA

GO term: negative regulation of MyD88-independent toll-like receptor signaling pathway
Any process that stops, prevents, or reduces the frequency, rate, or extent of MyD88-independent toll-like receptor signaling pathway.
Identifier: GO:0034128
Synonyms: negative regulation of MyD88-independent TLR signaling pathway; negative regulation of MyD88-independent toll-like receptor signalling pathway
Parent terms: is a negative regulation of toll-like receptor signaling pathway; is a regulation of MyD88-independent toll-like receptor signaling pathway
Regulates: negatively regulates MyD88-independent toll-like receptor signaling pathway
